Organism: Xenopus tropicalis
Source: Gene Ontology annotations
Aspect: biological process
Evidence codes: ISS sequence or structural similarity

Genes annotated directly (1):
- slc39a14 (solute carrier family 39 (zinc transporter), member 14): acts upstream of or within, ISS

Further genes annotated to more specific terms (2):
- slc11a1 (solute carrier family 11 member 1)
- slc11a2 (solute carrier family 11 member 2)

GO term: manganese ion homeostasis
Any process involved in the maintenance of an internal steady state of manganese ions within an organism or cell.
Identifier: GO:0055071
Parent terms: is a monoatomic cation homeostasis; is a inorganic ion homeostasis
Child terms with annotated genes: intracellular manganese ion homeostasis (2)
